Compound: CYCLOPENTOLATE
Species: Homo sapiens
Database: Probes & Drugs

Targets (6):
- CHRM1 (cholinergic receptor muscarinic 1): antagonist; biochemical pActivity 7.16
- CHRM2 (cholinergic receptor muscarinic 2): biochemical pActivity 6.21; cellular pActivity 6.54
- CHRM3 (cholinergic receptor muscarinic 3): antagonist; biochemical pActivity 7.4; drug target
- CHRM4 (cholinergic receptor muscarinic 4): biochemical pActivity 8.33
- CHRM5 (cholinergic receptor muscarinic 5): antagonist
- LMNA (lamin A/C): biochemical pActivity 5.65
